Gene-disease associations from all sources, text mining included, DisGeNET
Organism: Homo sapiens

High astigmatism: PLK3
High axial triradius: CREBBP, EP300
High density lipoprotein deficiency: ABCA1, APOA1
High grade T-cell lymphoma: BCR
High grade dysplastic nodule: CASP8
High grade surface osteosarcoma: RECQL4, TGFB1
High iliac wings: PTH1R, SEC23A, AMER1
High molecular weight kininogen deficiency: KNG1, F11, KLKB1, CFAP97
High myoinositol in brain by MRS: POLR3A, NGLY1
High nonceruloplasmin-bound serum copper: ATP7B, KMT2B, ATP6V0A2
High output heart failure: ACVRL1, SLPI, ENG, KDR, BMP10
High pitched cry: ABAT, ATP5F1A, NRXN1, CNTNAP2, PNPO
High turnover bone disease: PTH, VDR
High-frequency sensorineural hearing impairment: FGF3, FKBP14, COL4A3, COL4A5
High-grade B-cell lymphoma, with MYC and BCL2 and/or BCL6 rearrangements: BCL2, MYC, TCHH
High-grade neuroendocrine carcinoma of cervix uteri: INSM1
High-output congestive heart failure: CACNA1S, ENG, RYR1
High-oxygen-affinity hemoglobin: HFE
High-renin essential hypertension: REN
Hip Dysplasia, Congenital, Nonsyndromic: GDF5
Hip stiff: PLA2G6
Hirschsprung Disease, Cardiac Defects, and Autonomic Dysfunction: ECE1
Hirschsprung disease ganglioneuroblastoma: PHOX2B
Histamine intolerance: AOC1
Histaminosis: CAT
Histidine measurement: PRKAR1B, ASPG
Histidinemia: HAL, F11
Histidinuria renal tubular defect: HAL, AASS
Histiocytic Disorders, Malignant: ZBTB46
Histiocytic and Dendritic Cell Neoplasm: BRAF, EZH2, MAPK3
Histiocytic leukemia: CEBPB
Histiocytosis, generalized eruptive: PDGFRA, FIP1L1
Histomoniasis: IFNG
Histoplasma capsulatum Infection: IL1B
Histoplasmosis disseminated: GPT, TNF
Hitch-hiker thumb: SLC26A2, FLNB, CHSY1
Hoarding Disorder: SIRPA
Hodgkin lymphoma, nodular lymphocyte predominance: BCL6, CCL17, B3GAT1
Hodgkin's disease in children: ATM
Hoffman's Reflex: ABAT, CHRNB2, PMP22, ATXN7, TTPA
